Transcription factor: ZNF560 (zinc finger protein 560)
Species: Homo sapiens
Database: ChEA3, GTEx co-expression library
Content: the 300 genes whose expression follows the factor's most closely across GTEx samples

Co-expressed genes (300):
HSF2BP, MOV10L1, DDX4, RNF17, ZNF541, MAEL, IHO1, MEIOB, C9orf43, TERB1, KRABD1, EID3, RBMXL2, FKBP6, DMRTC2, PHF7, STK31, HORMAD2, CCDC158, CCDC172, CCDC87, KDM4D, ASZ1, PPM1G, PFN4,
NUP210L, SPATA22, DMRTB1, TEX14, COX8C, SYCP3, SMC1B, C5orf47, DSCR8, CHCT1, DNAJC5G, RBM46, MEIOC, DAZL, KLHL10, LINC02901, TEX30, ZPBP, ZPBP2, MAJIN, TBL2, HDGFL1, NUTM1, DCAF4L2, ACRV1,
TCAM1P, SPESP1, SPDYA, SYCP1, YBX2, FAM186B, DEUP1, CALR3, ODF2, EFCAB6, FBXO24, EXD1, LEF1-AS1, SPATA33, RPL39L, RNF32, LINC01206, DMRT1, AURKC, GTSF1, ZC3H11D, SPACA1, PAPOLB, BOLL, AGBL5,
BTG4, DDI1, MARCHF11, TAF7L, HSF5, SRRM2-AS1, ADAM29, SHCBP1L, CCER1, LCA5L, MROH2B, ADAD2, SPATA31D1, SOX30, TUBB4B, ACRBP, GSTM3, SPA17, TULP2, FNDC11, TPD52L3, DNAAF8, LRRC36, PIH1D2, DRC10,
SYCE3, HORMAD1, CATSPERT, FAM217A, ROPN1, PABPC3, CPA5, CCDC116, WDR87, OR2H1, ADAM32, TSPYL6, ADAD1, MEX3C, BOD1L2, IQUB, DDX20, ZFAND4, WDR62, PWRN2, C11orf65, ERICH2, SYNGR4, CFAP184, C16orf90,
RPL10L, TMEM239, MARCHF10, SLC9B1, MEX3B, INCA1, NT5C1B, KIF24, LRRIQ3, MRGBP, RGS22, AXDND1, KCTD19, CCDC42, DNAH8, ACR, LINC01606, CFAP97D1, PCSK4, BRDT, BPIFA3, ZNF473, C16orf95, GLB1L, USP29,
RUVBL2, LDHC, FSCB, ERICH6, LEMD1, ZCWPW1, PRAME, LYZL4, LINC00658, TSACC, CABYR, SAMD15, IZUMO2, TTC21A, PDHA2, TSGA10, GGA1, TEKT3, SPATA31F1, CSMD2-AS1, DCAF4L1, PROCA1, OAZ3, SPATA19, SPINK2,
KIF2C, SMKR1, STKLD1, TTTY12, ACTRT3, CCDC157, DYNLRB2, DRICH1, TTC29, SPATA4, LINC00301, LINC00837, TBATA, CCDC89, CDIPTOSP, GABRG3-AS1, NUP155, ABHD1, FAM221B, SMG7-AS1, LRRC27, KASH5, ADAM30, DRC5, SLCO6A1,
GAPDHS, PRR19, PRSS54, RGPD4-DT, TMCO2, SPATA31G1, RGPD3, SPACA7, RGSL1, SPACA4, CCT6B, CCDC136, LINC01019, FAM225A, AKAP3, STAG3, MIR663AHG, RNF148, CCDC150, SEPTIN12, LINC00567, TTLL6, LINC01191, PHACTR2-AS1, ROPN1B,
SLC25A31, TMEM225B, LINC01304, LINC01095, CIMIP4, CATSPERE, MISFA, TEX38, PRPS1L1, DRC7, DUSP15, TEX56P, RIBC2, IQCF3, SPATA32, DEFB123, LINC01471, CATSPERZ, SPACA3, C1orf56, SAYSD1, LYZL2, C20orf141, TUBA3C, ACTL7B,
RNF133, TSPAN16, KDM5B, CCDC54, SPATA17, C16orf96, RFPL3S, SUN3, IL13, GK2, CCDC185, REXO5, FAM228A, PASD1, UBL4B, LRWD1, TCP11, REC114, C2orf78, RNF113B, SPATA16, IRGC, NAA11, TKTL2, ISG20L2,
RSPH6A, CLPB, TEX35, PDCL2, CIMIP2A, PRM1, SLC25A3P1, PGK2, ACTL8, TDRD1, CCT8L2, SSX3, CDKN3, COX6B2, WBP2NL, CCDC196, TESMIN, TCP10L, MYCBPAP, FAR2P1, GARIN1B, MLF1, SPATA42, LRRC74A, CNBD2
